Desflurane
Homo sapiens, Harmonizome dataset DrugBank Drug Targets

Link: http://www.drugbank.ca/drugs/DB01189
Set type: drug
Association: protein-drug associations by manual literature curation
Measurement: association by literature curation

Genes (22):
- GABRQ (gamma-aminobutyric acid type A receptor subunit theta)
- GABRB2 (gamma-aminobutyric acid type A receptor subunit beta2)
- ALB (albumin)
- GLRA1 (glycine receptor alpha 1)
- GABRP (gamma-aminobutyric acid type A receptor subunit pi)
- GABRG2 (gamma-aminobutyric acid type A receptor subunit gamma2)
- GABRA4 (gamma-aminobutyric acid type A receptor subunit alpha4)
- GABRA6 (gamma-aminobutyric acid type A receptor subunit alpha6)
- KCNA1 (potassium voltage-gated channel subfamily A member 1)
- ATP2C1 (ATPase secretory pathway Ca2+ transporting 1)
- GABRB3 (gamma-aminobutyric acid type A receptor subunit beta3)
- GRIA1 (glutamate ionotropic receptor AMPA type subunit 1)
- GABRA1 (gamma-aminobutyric acid type A receptor subunit alpha1)
- GABRA3 (gamma-aminobutyric acid type A receptor subunit alpha3)
- GABRA2 (gamma-aminobutyric acid type A receptor subunit alpha2)
- GABRD (gamma-aminobutyric acid type A receptor subunit delta)
- GABRE (gamma-aminobutyric acid type A receptor subunit epsilon)
- GABRA5 (gamma-aminobutyric acid type A receptor subunit alpha5)
- ATP5F1D (ATP synthase F1 subunit delta)
- GABRG3 (gamma-aminobutyric acid type A receptor subunit gamma3)
- GABRG1 (gamma-aminobutyric acid type A receptor subunit gamma1)
- GABRB1 (gamma-aminobutyric acid type A receptor subunit beta1)
